Organism: Mus musculus
Source: miEAA, NPInter mature

microRNAs (12):
- mmu-miR-450b-3p
- mmu-miR-200b-3p
- mmu-miR-27b-3p
- mmu-miR-193b-3p
- mmu-miR-582-3p
- mmu-miR-200c-3p
- mmu-miR-429-3p
- mmu-miR-669o-5p
- mmu-miR-32-5p
- mmu-miR-27a-3p
- mmu-miR-193a-3p
- mmu-miR-687

microRNA set: Plin3
